Organism: Rattus norvegicus
Source: Rat Genome Database disease ontology annotations
Evidence codes: ISO sequence orthology

Genes annotated directly (1):
- Pten (phosphatase and tensin homolog): ISO from ClinVar

Disease: Endometrial Intraepithelial Neoplasia
This is a premalignant neoplastic process that affects the endometrial epithelium and glands. It is a neoplastic clonal expansion of endometrial glands characterized by cytologic changes of the epithelium and the presence of an increased number of endometrial glands. The glands form crowded aggregates with tubular or branching patterns which are cytologically distinct from the background architectural and cytological pattern. It is associated with molecular changes seen in endometrioid endometrial carcinoma, including microsatellite instability, PAX2 inactivation, and PTEN, KRAS, and CTNNB1 gene mutation
Identifier: DOID:9005612
Synonyms: Atypical Endometrial Hyperplasia; Atypical hyperplasia/Endometrial intraepithelial neoplasia; Atypical Hyperplasia of Endometrium; EAH/EIN; EIN; EmGD
Parent terms: is a pre-malignant neoplasm; is a endometrial hyperplasia; is a Endometrial Neoplasms
